Organism: Caenorhabditis elegans
Source: WormEnrichr library GO Biological Process GeneRIF Predicted zscore
Set type: genes predicted for the term from their co-expression with genes already linked to it

Genes (200):
lst-6, ZK524.4, F54C8.6, ddx-17, slo-1, sma-9, sdc-1, zfp-1, apc-17, gck-4, plx-1, sur-2, W05H9.2, rbr-2, cmtr-1, hmp-2, tam-1, trr-1, emb-5, snrp-200, lad-2, let-526, atm-1, npp-10, athp-2,
top-2, let-711, hrpu-1, trpp-9, gldi-3, lin-13, lex-1, phf-10, dpy-28, patr-1, nhl-3, jnk-1, Y92H12BM.1, taf-1, syg-1, attf-3, Y39G10AR.11, mtm-3, hecd-1, citk-1, rig-4, T04C9.1, snx-27, rme-6, nfi-1,
rbc-2, bltp-2, sea-2, sam-10, icp-1, unc-40, ama-1, Y64G10A.7, anoh-2, maco-1, npp-3, daf-1, pole-1, gei-4, cnt-2, cfp-1, pqn-41, soap-1, srgp-1, Y71H2B.8, gogo-1, gei-8, Y54G2A.26, jip-1, F54B3.1,
unc-79, unc-70, cfi-1, sop-3, elks-1, chd-7, cnk-1, coh-1, chd-3, ubr-5, npp-21, sax-7, dcap-2, syd-1, nurf-1, prp-8, sop-2, K09F5.6, cam-1, twk-2, nrps-1, tbc-13, tim-1, unc-26, dpy-21,
Y79H2A.3, plx-2, fnip-2, T24B8.7, spr-5, F46H5.4, efn-4, tlk-1, pqn-87, tol-1, cbp-1, nlr-1, pis-1, Y48G1C.8, unc-33, hsr-9, jac-1, hmr-1, unc-2, B0511.12, sas-1, npp-8, vab-15, mig-38, mep-1,
pqn-65, jmjd-2, ceh-44, vps-50, snf-6, smk-1, fmi-1, cdh-4, wdfy-3, unc-71, pfs-2, Y77E11A.7, ani-1, let-765, znf-236, set-26, set-16, dip-2, sdc-3, mrck-1, zag-1, lrk-1, phkb-1, crb-1, spr-4,
ssl-1, pqe-1, wnk-1, unc-34, ten-1, smc-3, sftb-1, unc-44, xpo-1, sax-3, cdh-1, sumv-1, let-363, arid-1, ptp-3, fmil-1, lin-36, lag-1, src-1, cpsf-1, spc-1, bug-1, zoo-1, ppm-1.D, rpi-2,
mab-20, mcd-1, kin-4, apr-1, cls-3, tsct-2, rgr-1, unc-73, cip-2A, depd-5, sin-3, Y50D7A.8, magi-1, smc-4, tra-2, egl-27, isw-1, sax-2, vab-1, baz-2, lin-59, spt-5, nrx-1, scc-2, magu-1

Gene set: RNA splicing (GO:0008380)
